RREB1 (ras responsive element binding protein 1)
Homo sapiens, TransmiR v3, ChIP-seq

Level 1: binding at a predicted promoter (56):
hsa-mir-101-2, hsa-mir-10396a, hsa-mir-103a-2, hsa-mir-10523, hsa-mir-1180, hsa-mir-1200, hsa-mir-12128, hsa-mir-12136, hsa-mir-1296, hsa-mir-1301, hsa-mir-1302-10, hsa-mir-1302-3, hsa-mir-153-2, hsa-mir-15b, hsa-mir-16-2, hsa-mir-30c-1, hsa-mir-30e, hsa-mir-3122, hsa-mir-3126, hsa-mir-3188, hsa-mir-3605, hsa-mir-3648-2, hsa-mir-3680-2, hsa-mir-422a, hsa-mir-4437,
hsa-mir-4479, hsa-mir-4503, hsa-mir-4648, hsa-mir-4672, hsa-mir-4678, hsa-mir-4737, hsa-mir-4755, hsa-mir-4767, hsa-mir-4793, hsa-mir-4796, hsa-mir-5093, hsa-mir-5187, hsa-mir-548ak, hsa-mir-548aw, hsa-mir-548f-3, hsa-mir-568, hsa-mir-5690, hsa-mir-5707, hsa-mir-582, hsa-mir-595, hsa-mir-6080, hsa-mir-635, hsa-mir-6505, hsa-mir-661, hsa-mir-6772,
hsa-mir-6775, hsa-mir-6846, hsa-mir-6859-2, hsa-mir-7-3, hsa-mir-885, hsa-mir-9898

Level 2: binding at a promoter supported by high-throughput data (29):
- hsa-mir-5001
- hsa-mir-6878
- hsa-mir-637
- hsa-mir-6125
- hsa-mir-5009
- hsa-mir-1288
- hsa-mir-4653
- hsa-mir-4721
- hsa-mir-3150a
- hsa-mir-548a-3
- hsa-mir-6859-3
- hsa-mir-548o-2
- hsa-mir-6084
- hsa-mir-4470
- hsa-mir-4438
- hsa-mir-5094
- hsa-mir-4485
- hsa-mir-5687
- hsa-mir-625
- hsa-mir-4720
- hsa-mir-1236
- hsa-mir-192
- hsa-mir-6516
- hsa-mir-6781
- hsa-mir-671
- hsa-mir-6839
- hsa-mir-499a
- hsa-mir-194-2
- hsa-mir-3652
